Organism: Homo sapiens
Source: DSigDB
Evidence: approved drug, ChEMBL activity

Targets (2):
- CYP2D6 (cytochrome P450 family 2 subfamily D member 6 (gene/pseudogene)): AC50 199.53 nM; Potency 199.5 nM
- CYP1A2 (cytochrome P450 family 1 subfamily A member 2): AC50 6309.57 nM

Compound: PIPERACETAZINE
